# mitochondrial respiratory chain complex IV assembly

Organism: Candida albicans SC5314
Source: Gene Ontology annotations
Aspect: biological process
Evidence codes: IBA biological aspect of ancestor; IEA electronic annotation

The aggregation, arrangement and bonding together of a set of components to form respiratory chain complex IV (also known as cytochrome c oxidase) in the mitochondrial inner membrane.

Genes annotated directly (3):
- CAALFM_C504620CA (membrane insertase): acts upstream of or within, IEA | involved in, IBA
- CAALFM_C602460CA (uncharacterized protein): acts upstream of or within, IEA
- CAALFM_C301090WA (uncharacterized protein): acts upstream of or within, IEA

Genes annotated directly: involved in, IBA (15):
- CAALFM_C701610WA (uncharacterized protein)
- CAALFM_CR10280WA (uncharacterized protein)
- MSS51 (Mss51p)
- CAALFM_C404130WA (uncharacterized protein)
- PET100 (Pet100p)
- CAALFM_C108610CA (uncharacterized protein)
- SHY1 (Shy1p)
- COX17 (copper metallochaperone)
- CAALFM_C300620CA (uncharacterized protein)
- CAALFM_CR10760CA (uncharacterized protein)
- CAALFM_C301540WA (uncharacterized protein)
- CAALFM_C702480WA (uncharacterized protein)
- CAALFM_C106840CA (uncharacterized protein)
- COX19 (Cox19p)
- SCO1 (Cu-binding protein)

Identifier: GO:0033617
Synonyms: mitochondrial cytochrome c oxidase assembly; mitochondrial cytochrome c oxidase complex assembly
Parent terms: is a respiratory chain complex IV assembly; is a mitochondrial respiratory chain complex assembly
